Relations of Homo sapiens ITGB7 in curated interaction databases, through Pathway Commons

ITGB7 interacts with ANKS1B (IntAct) [PMID 12606711]; APP (IntAct) [PMID 12606711]; ATE1 (BioGRID) [PMID 33961781]; CANX (BioGRID) [PMID 33961781]; CASK (IntAct) [PMID 12606711]; CDH1 (HPRD) [PMID 10790430, 10837471]; DAB1 (HPRD) [PMID 12606711]; DOK1 (BioGRID/HPRD) [PMID 12606711, 19843520]; EED (BIND/BioGRID/HPRD) [PMID 9765275]; FLNA (IntAct/DIP/BioGRID/HPRD) [PMID 11781567, 15225631, 17690686, 21926999]; FN1 (BioGRID/HPRD) [PMID 1372909]; GULP1 (IntAct) [PMID 12606711]; GZMK (BioGRID) [PMID 33961781]; IL4I1 (BioGRID) [PMID 888800000487]; ITGA4 (BIND/IntAct/HPRD) [PMID 1373725, 1542691, 9655832, 12682249, 14681217, 22232704]; ITGAE (HPRD) [PMID 10790430, 10837471]; LMAN2L (BioGRID) [PMID 33961781]; MADCAM1 (IntAct/BioGRID/HPRD) [PMID 9233649, 9655832, 22232704]; MANEA (BioGRID) [PMID 33961781]; PLEKHA3 (BioGRID) [PMID 33961781]; PPP2R5A (BioGRID) [PMID 33961781]; PRKCB (HPRD) [PMID 12682249]; PRKCD (HPRD) [PMID 12682249]; PTEN (BioGRID) [PMID 30631154]; RABGAP1 (IntAct) [PMID 12606711].
ITGB7 interacts with RACK1 (HPRD) [PMID 9765275]; SFXN3 (BioGRID) [PMID 33961781]; TLN1 (BioGRID/HPRD) [PMID 12606711, 19843520]; TNS2 (IntAct/HPRD) [PMID 12606711]; VCAM1 (HPRD) [PMID 12682249].
ITGB7 is in a complex with CDH1 (CORUM) [PMID 10837471]; ITGA4 (IntAct) [PMID 12297042, 14681455, 19693543, 22232704]; ITGAE (IntAct/CORUM) [PMID 10837471, 12297042, 14681455, 19693543].